Organism: Canis lupus familiaris
Source: Gene Ontology annotations
Aspect: biological process
Evidence codes: IBA biological aspect of ancestor; IEA electronic annotation

Genes annotated directly (1):
- LRRK2 (leucine rich repeat kinase 2): involved in, IBA; IEA

Further genes annotated to more specific terms (5):
- PALM (paralemmin)
- PRMT5 (protein arginine methyltransferase 5)
- CAV2 (caveolin 2)
- PRKCB (protein kinase C beta)
- VPS35 (VPS35 retromer complex component)

GO term: regulation of dopamine receptor signaling pathway
Any process that modulates the frequency, rate or extent of a dopamine receptor signaling pathway activity. A dopamine receptor signaling pathway is the series of molecular signals generated as a consequence of a dopamine receptor binding to one of its physiological ligands.
Identifier: GO:0060159
Synonyms: regulation of dopamine receptor signalling pathway
Parent terms: is a regulation of G protein-coupled receptor signaling pathway
Regulates: regulates G protein-coupled dopamine receptor signaling pathway
Child terms with annotated genes: negative regulation of dopamine receptor signaling pathway (2); positive regulation of dopamine receptor signaling pathway (4); regulation of adenylate cyclase-inhibiting dopamine receptor signaling pathway (1)
